Phenotype: Abnormal postural reflex
Species: Homo sapiens
Database: Human Phenotype Ontology gene annotations
Description: Anomaly of the physiological response to maintain the body's posture when movement and position is altered.
Identifier: HP:0033329
Synonyms: Abnormal postural reaction
Parent terms: is a Abnormal reflex

Genes with this phenotype in their diseases (2):
- WDR45 (WD repeat domain 45): neurodegeneration with brain iron accumulation 5 (OMIM:300894, 1/5)
- COASY (Coenzyme A synthase): neurodegeneration with brain iron accumulation 6 (OMIM:615643, 1/2)
